regulation of glial cell differentiation (GO:0045685)
Danio rerio, FishEnrichr library GO Biological Process GeneRIF Predicted zscore

Set type: genes predicted for the term from their co-expression with genes already linked to it

Genes (82):
nucleolin, ifi30a, socs3a, acvrl1, akap12b, aqp8a.1, tie1, fosl2, sox18, pard6gb, ssrp1a, porcnl, wt1b, fermt2, dvl2, amotl2a, kdrl, hey2, vegfd, ccdc80, crip2, hcfc1a, mafba, nolc1, kdm6ba,
bmp10, cdh5, ehd1b, ncapd2, ctcf, nipblb, numb, mcamb, chd8, notch1b, uhrf1, smarca4a, gpc4, il4r.1, esama, igfbp6b, dusp6, msna, ep300a, trpv4, havcr1, igf2b, rhoua, ccne1, ryk,
cdc25b, spry4, egr1, sox7, eng, lyn, prdm5, entpd1, vangl2, cldn5a, jdp2b, kank3, krt8, itga5, tcf21, egfl7, rarab, arf5, sall4, rbpja, ror2, hspg2, heg1, sdc4, irag2,
epas1b, frem1b, srgap2, mpeg1.1, kdr, tmem88a, dll4
